maturation of 5S rRNA
Saccharomyces cerevisiae S288C, Gene Ontology annotations

Any process involved in the maturation of a precursor 5S ribosomal RNA (rRNA) molecule into a mature 5S rRNA molecule.

Identifier: GO:0000481
Parent terms: is a rRNA processing
Child terms with annotated genes: generation of mature 3'-end of 5S rRNA generated by RNA polymerase III (1)
Aspect: biological process
Evidence codes: IBA biological aspect of ancestor; IGI genetic interaction; IMP mutant phenotype

Genes annotated directly (1):
- SNU66 (U4/U6-U5 snRNP complex subunit SNU66): involved in, IGI with RNH70 PMID:19806183; IMP PMID:19806183; IBA

Further genes annotated to more specific terms (1):
RNH70
